microRNA set: positive regulation of cellular glucuronidation (GO:2001031)
Species: Homo sapiens
Database: miEAA, GO Annotations indirect mature

microRNAs (8):
- hsa-miR-1-3p
- hsa-miR-107
- hsa-miR-146a-5p
- hsa-miR-205-5p
- hsa-miR-21-5p
- hsa-miR-31-5p
- hsa-miR-342-3p
- hsa-miR-96-5p
